Organism: Mus musculus
Source: Mouse Genome Informatics, Mammalian Phenotype annotations of single-gene genotypes

Genes whose perturbation gives this phenotype (2):
- Otx2 (orthodenticle homeobox 2): Otx2<tm1Sia>/Otx2<+> PMID:7590242
- Pcsk6 (proprotein convertase subtilisin/kexin type 6): Pcsk6<tm1Rob>/Pcsk6<tm1Rob> PMID:10809672

Phenotype: absent nasal capsule
absence of the cartilage around the developing nasal cavity of the embryo
Identifier: MP:0008384
Parent terms: is a abnormal nasal capsule morphology
